protein-membrane adaptor activity
Sus scrofa, Gene Ontology annotations

The binding activity of a molecule that brings together a protein or a protein complex with a membrane, either via membrane lipid binding or by interacting with a membrane protein, to establish or maintain the localization of the protein, protein complex or organelle.

Identifier: GO:0043495
Synonyms: protein membrane adaptor; protein membrane adaptor activity
Parent terms: is a protein-macromolecule adaptor activity
Child terms with annotated genes: cytoskeletal protein-membrane anchor activity (6); cytoskeleton-nuclear membrane anchor activity (5)
Aspect: molecular function
Evidence codes: IBA biological aspect of ancestor; IDA direct assay; IEA electronic annotation

Genes annotated directly (2):
- SDHC (succinate dehydrogenase complex subunit C): enables, IDA PMID:15989954
- SDHD (succinate dehydrogenase complex subunit D): enables, IDA PMID:15989954

Genes annotated directly: enables, IBA (22):
- LAMTOR2 (late endosomal/lysosomal adaptor, MAPK and MTOR activator 2)
- AMER1 (APC membrane recruitment protein 1)
- TP53INP1 (tumor protein p53 inducible nuclear protein 1)
- ATG2A (autophagy related 2A)
- SPAG4 (sperm associated antigen 4)
- AMER2 (APC membrane recruitment protein 2)
- VAPA (VAMP associated protein A)
- SUN3 (Sad1 and UNC84 domain containing 3)
- TP53INP2 (tumor protein p53 inducible nuclear protein 2)
- SUN5 (Sad1 and UNC84 domain containing 5)
- PDZK1 (PDZ domain containing 1)
- SEC16B (SEC16 homolog B, endoplasmic reticulum export factor)
- GET1 (guided entry of tail-anchored proteins factor 1)
- VAPB (VAMP associated protein B and C)
- A0A5G2Q9Z5
- SUN1 (Sad1 and UNC84 domain containing 1)
- SEC16A (SEC16 homolog A, endoplasmic reticulum export factor)
- ATG16L1 (autophagy related 16 like 1)
- ACBD3 (acyl-CoA binding domain containing 3)
- VPS8 (VPS8 subunit of CORVET complex)
- ATG2B (autophagy related 2B)
- SAMD14 (sterile alpha motif domain containing 14)

Genes annotated directly: enables, IBA; IEA (5):
SIT1 PPP1R9B ATG14 AKAP10 CIB1

Genes annotated directly: enables, IEA (8):
CD53, GPR179, MYH9, NUP153, PAQR3, RRAGA, RRAGC, UQCC4

Further genes annotated to more specific terms (10):
HIP1R DCTN2 AKAP6 ACTR1A SYNE2 A0A5G2R996 ACTR1B SYNE3 HIP1 JUP
